chemical compound accumulation: decreased (alcohol)
Saccharomyces cerevisiae S288C, Saccharomyces Genome Database phenotype annotations

Parent terms: is a chemical compound accumulation: decreased

Genes whose perturbation gives this phenotype (1):
- ALD6 (aldehyde dehydrogenase (NADP(+)) ALD6): null, classical genetics, slightly lower alcohol concentration PMID:33502852
